# ACA1 (Aca1p)

Organism: Saccharomyces cerevisiae
Source: TFLink, small-scale evidence

Targets (2):
- COS8 (Cos8p): tag visualisation by enzyme assay [Yeastract]; PMID 12051917, 24170807
- GRE2 (methylglyoxal reductase (NADPH-dependent) GRE2): northern blot [Yeastract]; PMID 11401713, 24170807
